# Hypoglycorrhachia

Organism: Homo sapiens
Source: Human Phenotype Ontology gene annotations

Abnormally low glucose concentration in the cerebrospinal fluid.

Genes with this phenotype in their diseases (6):
- TRAF3 (TNF receptor associated factor 3): Herpes simplex virus encephalitis (ORPHA:1930, occasional)
- UNC93B1 (unc-93B1 regulator of TLR signaling): Herpes simplex virus encephalitis (ORPHA:1930, occasional)
- SLC2A1 (solute carrier family 2 member 1): childhood onset GLUT1 deficiency syndrome 2 (OMIM:612126); encephalopathy due to GLUT1 deficiency (OMIM:606777, 2/2); Stomatin-Deficient Cryohydrocytosis with Mental Retardation, Seizures, Cataracts, and Massive Hepatosplenomegaly (OMIM:608885); 2 more
- TBK1 (TANK binding kinase 1): Herpes simplex virus encephalitis (ORPHA:1930, occasional)
- TLR3 (toll like receptor 3): Herpes simplex virus encephalitis (ORPHA:1930, occasional)
- TICAM1 (TIR domain containing adaptor molecule 1): Herpes simplex virus encephalitis (ORPHA:1930, occasional)

Identifier: HP:0011972
Synonyms: Decreased CSF glucose; Low glucose levels in cerebral spinal fluid
Parent terms: is a Abnormal CSF glucose concentration
